ATP2B1-AS1
Homo sapiens, Enrichr library lncHUB lncRNA Co-Expression

Set type: genes whose expression correlates most with the named gene across public RNA-seq samples
Resource: https://amp.pharm.mssm.edu/lnchub/

Genes (100):
AMPD2 APBA1 ATL1 ATP1A3 ATP2B1 BEX1 BRSK1 BSN BTBD8 CA11 CALM1 CAMK2B CCDC184 CDK5R2 CELF3 CELF4 CELF6 CHD5 CHN1 CNKSR2 CYP46A1 DLG4 DNM1 DYNC1I1 EID2B
FAIM2 FAM131A FBXL16 FBXO41 FRRS1L GABRG2 GNG3 GPRASP1 GPRASP2 HCN1 HPCAL4 ICA1L IDS JPH4 KIAA0513 KIF1A KLC1 KLHDC1 MADD MAGEE1 MAP1A MAPRE3 MICU3 MYT1L NAP1L2
NAP1L5 NAPB NCDN NDRG4 NKIRAS1 NLRP1 NYAP1 OPRL1 PAK3 PHYHIP PLEKHM3 PNMA8C PPP1R3F PRKCB PRRT1 PSD RAB3A RASGRP4 RFPL1 RGS7 RIMS3 RUNDC3A SCAMP5 SCN2A SHANK1
SLC12A5 SLC8A2 SNAP25 SNAP91 STX1A STXBP5L SULT4A1 SV2A SVOP SYN1 SYN2 SYNGR1 SYNJ1 SYP SYT1 SYT5 TAGLN3 TCEAL6 TCEAL7 TERF2IP TSPYL4 TTBK2 UNC13A VAMP2 ZNF25
